# waardenburg syndrome

Organism: Homo sapiens
Source: Enrichr library OMIM Expanded
Set type: genes associated with a disease
Resource: http://www.omim.org/downloads

Genes (85):
ADCY1 ADCY2 ADCY5 ADORA2A ADRB2 AHR AIP AKAP13 APC ARHGEF4 ARNT AXIN2 BUB1 CAV1 CAV3 CCND1 CDK1 CDX2 CEBPA CGA CREB1 CREBBP CRHR1 CSNK2A1 CSNK2A2
CTBP1 CTNNB1 CXCR2 DRD1 DRD2 EGFR EP300 FOS FUS GIPC1 GNAI2 GNAQ GNAS GTF2B HDAC2 HMGA2 HNF1A HNF1B HNF4A HSP90AA1 IGF1R IQGAP1 JAK1 JAK2 KPNA2
LHB LHCGR MEN1 MITF NCOR2 NFKB1 NHERF1 NR2F1 OPRD1 PAX3 PIK3R1 PLAG1 POU2F1 PPARA PPP2CA PRKACA PTGIR PTK2 PTPN13 PTPRK PTPRU RELA RGS18 SMAD1 SNAI2
SOX10 STAT3 TFAP2A THRA TSHB TSHR TYR VIPR1 WS2B WS2C
